Organism: Escherichia coli K-12 MG1655
Source: iModulonDB, dataset precise815
Method: independent component analysis of an RNA expression compendium
Expression variance explained: 0.08%

Member genes:
- lldP (b3603): lactate/glycolate:H(+) symporter LldP [Energy production and conversion]
- lldR (b3604): DNA-binding transcriptional dual regulator LldR [Transcription]
- lldD (b3605): L-lactate dehydrogenase [Energy production and conversion]

iModulon: LldR+ArcA iModulon
Regulator: ArcA and LldR
Category: Carbon Metabolism
Overlap with the known regulon: precision 100%, recall 100%
